Organism: Bos taurus
Source: Gene Ontology annotations
Aspect: biological process
Evidence codes: IBA biological aspect of ancestor

Genes annotated directly (1):
- TOPAZ1 (testis and ovary specific TOPAZ 1): involved in, IBA

GO term: spermatocyte division
The meiotic divisions undergone by the primary and secondary spermatocytes to produce haploid spermatids.
Identifier: GO:0048137
Synonyms: spermatocyte cell division
Parent terms: is a cell division; part of spermatogenesis
